Dorsal motor nucleus of the vagus nerve
Mus musculus, Enrichr library Allen Brain Atlas

Set type: genes expressed above or below the brain average in a brain structure
Resource: http://www.brain-map.org/

Up-regulated or higher (301):
C9ORF117, Mpp1, Nsmce4a, Chrnb1, Ppil6, Ccdc180, Izumo1r, Mad1l1, Mdc1, Iqch, H1f8, Bmpr1b, A2m, Efhd1, Enkur, Uck1, Susd2, Ubxn7, Elp3, Sox9, Itga11, Vit, C16ORF92, Elf4, Ppt1,
Ift46, Samhd1, Ptpn7, Psen1, Ppil1, Clybl, Sema3d, Itfg2, Gfra3, Vsx2, TAS2R4, Slc6a16, Bcam, S1pr3, Sack1h, Snx32, Sec61g, Klhl25, Hdac6, Opn4, Exog, Bmx, Hadha, Phox2b, Chchd4,
Zfp516, Hoxb4, Rbms3, Wif1, Mgam, Ttll8, Fech, Slc35e3, Antkmt, Septin1, Fgfr4, Gyg1, Pkd1l2, Adamtsl2, Kcna5, Ccdc82, Morc3, Haus1, Col4a2, Slc10a4, Idua, Slc5a7, Cacna2d4, Dbh, Sec24a,
Prpf3, Lgals1, Ido1, Or52h1, Hoxa2, Akna, Ptpn18, Catsper3, Slc9d1, Vsig10l, Aif1, Atp9b, Pros1, Armcx5, Alx1, Anxa2, Stk38l, Fan1, Cdc14a, Lax1, Exoc5, Oat, Plin2, Lrrc34, Ahnak,
Nsdhl, Bbx, Krt17, Pnrc2, KIAA1715, Mvd, Insig1, Pirt, Trpv1, Akr1b1, Ift74, Dmac2l, Pcdh7, Slc35f2, Acly, Lmx1a, Klkb1, C1galt1c1, Txnrd3, Taf13, Nucb1, Msn, Bean1, Scrib, Poglut1,
Slc7a1, Sack1e, Adgrf1, ZNF773, Cnmd, Coro2a, Kif3a, Dnajb7, Sync, A4galt, Ccndbp1, Lrriq4, Mab21l2, Tbx6, SERPINA3, Btg4, Slc18a3, Ano6, Gal, Hoxc4, Unc93a, Gpr62, Layn, Bet1, ZNF91,
TAZ, C5ar1, Atp1b4, C2cd2, Lfng, Ptov1, Clcn5, Lcmt2, Cngb3, Mvk, Zc3h6, Hoxc6, Emd, Fdft1, Banf2, Farsb, Chrna3, Mmp27, Ebf2, Cep68, Spen, S100a10, ZNF251, Tbc1d9b, Pacrg,
C19ORF44, Txn1, Commd8, Skp2, Grem2, SLCO6A1, Calcb, Itgb1, Vrtn, Rpgrip1l, Atic, Odad2, Tgif2lx1, Gns, Stx2, Tlr7, Slc6a15, Pde3b, Mov10l1, Amn1, Hdhd3, Taar9, Nr1i3, Rpl12, Lrsam1,
Zfp786, Zfp639, Trappc4, Leprot, Degs1, Abcc9, Cst11, Npff, Slc22a13, AW554918, Itga3, Acp1, Lhfpl2, Cenpp, Tns1, Taf12, Pm20d2, Ubxn11, C16ORF13, Ubfd1, Mcam, Fam234a, Ywhaz, Pnma5, Runx1,
Rhbdf1, Cpt1a, Fzd10, Wt1, Hsd17b11, Mpz, Asb2, Gpx1, C1ORF53, Dnajc25, Cd80, Faim, Eif1b, Rcl1, Hoxb5, Tmem43, Pcsk4, P2ry14, Neurl3, Mmut, Mafg, Parvb, Cda, Pgf, Kcnj14,
Rem1, Cop1, Drc10, Srp14, Pex11b, Tagln2, Dnai3, Bivm, Tshz2, Edil3, Rhag, Cradd, Ubxn10, Panx1, Lrrc15, Parn, Hspb1, Cyb5r1, Troap, Gpr171, Ano10, St8sia4, LOC100132146, Mier3, Dpysl3,
Spcs2, Gemin5, Apc2, Cbfb, Pus7, Nfatc2ip, Abcc8, Pgd, Prph, Snx22, Baz2b, Zfx, Htra1, Xcl1, Uxt, Mtor, Mmaa, Mrpl19, Usp54, Idh1, Lrp1b, Tmem87b, Mgat4a, Snx6, Mapk3,
Zmym4

Down-regulated or lower (300):
Aacs Aadat Aasdh Abra Acp2 Acss1 Aebp2 Agxt Airim Aldh3a2 Alkbh7 Amacr Ankk1 Anxa10 Anxa13 Apip Apoc4 Araf Arhgap24 Atp6v0d1 Azgp1 Bank1 Barhl1 Bhlha15 Bloc1s3
Bmp15 Bnip2 Brox Bspry C10ORF32 C14ORF105 C16ORF70 C17ORF58 C19ORF70 C1ORF177 C1rl C2ORF72 C7ORF62 C9ORF135 C9ORF78 Calhm2 Cbx2 Ccdc110 Ccdc158 Ccdc7a Ccnl2 Cd7 Cd86 Cdhr5 Cdx1
Cenpm Cgrrf1 Chac2 Cirbp Clic3 Clrn1 Cog2 Cog8 Commd3 Copb1 Coro1a Cort Cox7a1 Cpt1b Crip3 Csta1 Ctsf Cwc15 Cwc27 Cwf19l1 Cxcl17 CYP3A5 Dars2 Dcakd Dclre1b
Deaf1 Cr2 Dek Dennd1c Dhx8 Dmrt1 Dnaaf4 Dtx2 Ehhadh Eif3m Elmod2 Epha5 Eps8l2 Etv2 F3 FAHD2B Fam167b Fam20b Fam32a Fancb Fancd2 Fblim1 Fbxl20 Fbxo30 Fbxo43
Fcamr Fcna Fcrla Fgb Fgg Fkbp14 Flcn Fmo2 Ftsj1 FUT10 G6pc1 Gal3st1 Gast Gatd1 Gli1 Gnl3 Gp9 Gpr34 Gramd1a Haus4 Haus7 Hexd Hgfac Hltf Hyal1
Icam4 Ido2 Ikbip Il18 Il23a Inca1 Ints4 Ip6k3 Isca1 Isg20 Jrk Kbtbd4 Kcnk10 Kcnu1 Krt13 Lipn Lmbr1 Lmcd1 Lpo Lrguk Lrrc23 Lrrc3b Ltb4r1 Ltv1 Lyg2
Lyrm2 Mapk7 Mccc2 Mcoln2 Mdfi Med13l Med22 Med27 Mesp1 Mettl1 Mettl25b Mical2 Miox Mkrn2 Mlycd Mmadhc Mmp12 Mpg Mprip Mrpl30 Mrpl36 Mrps16 Msx2 Mtif2 Mtx1
Muc20 Myl6b Myo15a Nadsyn1 Nck1 Nek2 Nle1 Nono Nop16 Nox4 Nrap Nrk Nudc Nxt1 Ocstamp Olah Or10v1 Or4b1 Or4q3 Or5a1 Padi6 Pank3 Pcdhb3 Pdc Pdcd5
Pdzd4 Pex3 Pirb Plcl2 Plec Plekhf1 Plscr1 Poglut2 Polr1g Polr2h Pou1f1 Prokr1 Prom2 Prr12 Ptprn2 Rab17 Rad51ap1 Rbm12 Rce1 Rfesd Rfwd3 Rhou Rilpl2 Riok2 Rnase12
Zfp36 Rnf180 Rpa3 Rrh Rrp7a Sack1g Sds Scly Sdhc Sectm1b Senp1 Serpina6 Sfxn2 Sh3bp2 Sirpb1a Slc3a1 Slc4a1ap Smpd2 Smtnl1 Snrnp70 Spin4 Srpk3 Srrt Stambp Stim1
Sult1b1 Sult1c2 Sys1 Tab2 Taf3 Tbc1d16 Tcea1 Tdrd3 Tdrd5 Tert Tex13a Tex13b Tgm4 Tia1 Tlcd4 Tm9sf1 Tmem116 Tmem168 Tmem71 Tph1 Trim45 Trit1 Trp53rkb Ttc21a Txnl4a
Ube2h Ube2i Uhrf1 Upb1 Upp2 Usp26 Vmo1 Wdr37 Wdr62 Xpo1 Yipf5 Zbtb8a Zcchc9 Zfand6 Zfp143 Zfp287 Zfp46 Zfp473 Zfp90 Zfyve28 ZNF14 ZNF169 ZNF275 Zswim1 Zswim5
